microRNA set: endoderm development (GO:0007492)
Species: Homo sapiens
Database: miEAA, GO Annotations indirect mature

microRNAs (142):
hsa-miR-16-5p hsa-miR-6847-5p hsa-miR-520g-3p hsa-miR-3606-3p hsa-miR-892c-3p hsa-miR-3130-3p hsa-miR-372-5p hsa-miR-4447 hsa-miR-520c-3p hsa-miR-548k hsa-miR-5089-3p hsa-miR-93-5p hsa-miR-106b-5p hsa-miR-6893-5p hsa-miR-1296-3p hsa-miR-10a-5p hsa-miR-145-5p hsa-miR-205-5p hsa-miR-513a-5p hsa-miR-5186 hsa-miR-6835-5p hsa-miR-190a-3p hsa-miR-497-5p hsa-miR-3120-3p hsa-miR-3190-5p
hsa-miR-1273c hsa-miR-452-5p hsa-miR-200b-3p hsa-miR-20a-5p hsa-miR-520a-3p hsa-miR-4766-5p hsa-miR-17-5p hsa-miR-4433a-3p hsa-miR-373-3p hsa-miR-4745-5p hsa-miR-6511b-5p hsa-miR-6752-5p hsa-miR-4643 hsa-miR-524-5p hsa-miR-195-5p hsa-miR-4472 hsa-miR-548av-5p hsa-miR-6838-5p hsa-miR-150-5p hsa-miR-3150a-5p hsa-miR-4708-3p hsa-miR-15b-5p hsa-miR-520e-3p hsa-miR-5011-5p hsa-miR-4484
hsa-miR-3201 hsa-miR-302d-3p hsa-miR-10b-5p hsa-miR-4791 hsa-miR-140-5p hsa-miR-7-5p hsa-miR-892b hsa-miR-26b-5p hsa-miR-519d-3p hsa-miR-922 hsa-miR-8054 hsa-miR-193b-3p hsa-miR-500a-3p hsa-miR-590-3p hsa-miR-373-5p hsa-miR-4252 hsa-miR-34a-5p hsa-miR-98-5p hsa-miR-106a-5p hsa-miR-3150b-5p hsa-miR-4520-3p hsa-miR-4255 hsa-miR-6884-3p hsa-miR-873-5p hsa-miR-424-5p
hsa-miR-29c-3p hsa-miR-4722-5p hsa-miR-520d-5p hsa-miR-320b hsa-miR-186-3p hsa-miR-142-3p hsa-miR-193a-3p hsa-miR-216a-5p hsa-miR-124-3p hsa-miR-6807-5p hsa-miR-6751-5p hsa-miR-6811-5p hsa-miR-20b-5p hsa-miR-302b-3p hsa-miR-3683 hsa-miR-371a-5p hsa-miR-302c-3p hsa-miR-7110-5p hsa-miR-129-5p hsa-miR-6803-5p hsa-miR-7160-5p hsa-miR-520d-3p hsa-miR-6842-5p hsa-miR-526b-3p hsa-miR-4676-3p
hsa-miR-3973 hsa-miR-744-5p hsa-miR-495-5p hsa-miR-513c-3p hsa-miR-92a-3p hsa-miR-302e hsa-miR-448 hsa-miR-1286 hsa-miR-221-3p hsa-miR-484 hsa-miR-371b-5p hsa-miR-3187-3p hsa-miR-8055 hsa-miR-4663 hsa-miR-200c-3p hsa-miR-4775 hsa-miR-302a-3p hsa-miR-27a-3p hsa-miR-6804-3p hsa-miR-4789-3p hsa-miR-512-3p hsa-miR-15a-5p hsa-miR-6768-3p hsa-miR-616-5p hsa-miR-2467-3p
hsa-miR-548an hsa-miR-4481 hsa-miR-6808-5p hsa-miR-466 hsa-miR-513a-3p hsa-miR-940 hsa-miR-3714 hsa-miR-520b-3p hsa-miR-520h hsa-miR-4433b-3p hsa-miR-153-3p hsa-miR-8077 hsa-miR-1-3p hsa-miR-27b-3p hsa-miR-29b-3p hsa-miR-372-3p hsa-miR-4529-5p
